Organism: Homo sapiens
Source: Harmonizome dataset GWASdb SNP-Disease Associations
Set type: disease
Association: gene-disease associations by manual GWAS curation
Measurement: genetic association by data aggregation from genome-wide association and other genetic association studies

Genes (124):
- TCF19 (transcription factor 19)
- MSH5 (mutS homolog 5)
- C2 (complement C2)
- CFB (complement factor B)
- WHR1 (winged helix repair factor 1)
- TSBP1 (testis expressed basic protein 1)
- MUCL3 (mucin like 3)
- BTNL2 (butyrophilin like 2)
- VARS2 (valyl-tRNA synthetase 2, mitochondrial)
- C6orf15 (chromosome 6 open reading frame 15)
- HLA-DQA1 (major histocompatibility complex, class II, DQ alpha 1)
- GPANK1 (G-patch domain and ankyrin repeats 1)
- PRRC2A (proline rich coiled-coil 2A)
- ABCF1 (ATP binding cassette subfamily F member 1)
- HCG18 (HLA complex group 18)
- NOTCH4 (notch receptor 4)
- MUC22 (mucin 22)
- TRIM31 (tripartite motif containing 31)
- MUC21 (mucin 21, cell surface associated)
- RNF39 (ring finger protein 39)
- POU5F1 (POU class 5 homeobox 1)
- POLR1H (RNA polymerase I subunit H)
- PSORS1C1 (psoriasis susceptibility 1 candidate 1)
- HCG9 (HLA complex group 9)
- PSORS1C3 (psoriasis susceptibility 1 candidate 3)
- MICB (MHC class I polypeptide-related sequence B)
- GPSM3 (G protein signaling modulator 3)
- ATOH7 (atonal bHLH transcription factor 7)
- CDKN2B (cyclin dependent kinase inhibitor 2B)
- TNIP1 (TNFAIP3 interacting protein 1)
- EPHA5 (EPH receptor A5)
- DCLK1 (doublecortin like kinase 1)
- CHEK2 (checkpoint kinase 2)
- BCAS3 (BCAS3 microtubule associated cell migration factor)
- XKR4 (XK related 4)
- RERE (arginine-glutamic acid dipeptide repeats)
- MYPN (myopalladin)
- RFTN1 (raftlin, lipid raft linker 1)
- LRP1B (LDL receptor related protein 1B)
- ARID3A (AT-rich interaction domain 3A)
- PITPNA (phosphatidylinositol transfer protein alpha)
- SCFD2 (sec1 family domain containing 2)
- FGD4 (FYVE, RhoGEF and PH domain containing 4)
- LIMK2 (LIM domain kinase 2)
- DENND2A (DENN domain containing 2A)
- TSHR (thyroid stimulating hormone receptor)
- TRIO (trio Rho guanine nucleotide exchange factor)
- ESRRG (estrogen related receptor gamma)
- PEX14 (peroxisomal biogenesis factor 14)
- LOC100506023
- CACNB2 (calcium voltage-gated channel auxiliary subunit beta 2)
- MYH9 (myosin heavy chain 9)
- GLIS3 (GLIS family zinc finger 3)
- IKZF3 (IKAROS family zinc finger 3)
- PALLD (palladin, cytoskeletal associated protein)
- PTPRT (protein tyrosine phosphatase receptor type T)
- SGCG (sarcoglycan gamma)
- SPIDR (scaffold protein involved in DNA repair)
- TRAF3 (TNF receptor associated factor 3)
- DTNBP1 (dystrobrevin binding protein 1)
- ERBB4 (erb-b2 receptor tyrosine kinase 4)
- SLCO1B1 (solute carrier organic anion transporter family member 1B1)
- MISP (mitotic spindle positioning)
- SGCZ (sarcoglycan zeta)
- PRKN (parkin RBR E3 ubiquitin protein ligase)
- EPHA6 (EPH receptor A6)
- GSDMB (gasdermin B)
- TNPO3 (transportin 3)
- RORA (RAR related orphan receptor A)
- SHISAL2A (shisa like 2A)
- ZPBP2 (zona pellucida binding protein 2)
- SEC22A (SEC22 homolog A, vesicle trafficking protein)
- NTF3 (neurotrophin 3)
- KALRN (kalirin RhoGEF kinase)
- LRRK2 (leucine rich repeat kinase 2)
- PLEKHG5 (pleckstrin homology and RhoGEF domain containing G5)
- MEGF11 (multiple EGF like domains 11)
- ZNF667 (zinc finger protein 667)
- CORO1C (coronin 1C)
- RASSF2 (Ras association domain family member 2)
- PLCL1 (phospholipase C like 1 (inactive))
- NUF2 (NUF2 component of NDC80 kinetochore complex)
- NKAIN3 (sodium/potassium transporting ATPase interacting 3)
- MTSS1 (MTSS I-BAR domain containing 1)
- IVD (isovaleryl-CoA dehydrogenase)
- MAMLD1 (mastermind like domain containing 1)
- ROR1 (ROR family WNT receptor 1)
- ANK1 (ankyrin 1)
- RRN3 (RNA polymerase I transcription factor RRN3)
- PTPN22 (protein tyrosine phosphatase non-receptor type 22)
- RSBN1 (round spermatid basic protein 1)
- BARX2 (BARX homeobox 2)
- ADCY5 (adenylate cyclase 5)
- STARD3 (StAR related lipid transfer domain containing 3)
- CSN1S2BP (casein alpha s2 like B, pseudogene)
- SLIT3 (slit guidance ligand 3)
- SLC39A11 (solute carrier family 39 member 11)
- EDA (ectodysplasin A)
- SH3GLB2 (SH3 domain containing GRB2 like, endophilin B2)
- CAMKMT (calmodulin-lysine N-methyltransferase)
- CNTN5 (contactin 5)
- PSTPIP1 (proline-serine-threonine phosphatase interacting protein 1)
- IDO2 (indoleamine 2,3-dioxygenase 2)
- NPAS3 (neuronal PAS domain protein 3)
- PHTF1 (putative homeodomain transcription factor 1)
- GNA14 (G protein subunit alpha 14)
- TOX (thymocyte selection associated high mobility group box)
- KIAA1549 (KIAA1549)
- NFATC1 (nuclear factor of activated T cells 1)
- STAT4 (signal transducer and activator of transcription 4)
- KCNAB1 (potassium voltage-gated channel subfamily A regulatory beta subunit 1)
- NKX2-3 (NK2 homeobox 3)
- TBX5 (T-box transcription factor 5)
- ANKRD55 (ankyrin repeat domain 55)
- PDE4D (phosphodiesterase 4D)
- RAPGEF4 (Rap guanine nucleotide exchange factor 4)
- SCAMP5 (secretory carrier membrane protein 5)
- CTNNA3 (catenin alpha 3)
- BCL2L15 (BCL2 like 15)
- VAC14 (VAC14 component of PIKFYVE complex)
- PATJ (PATJ crumbs cell polarity complex component)
- TCAP (titin-cap)
- CD226 (CD226 molecule)
- FGD5 (FYVE, RhoGEF and PH domain containing 5)

Set: neuropathy
A nervous system disease that is located in the nervous system. (Experimental Factor Ontology, EFO_0004149)
Link: http://jjwanglab.org/gwasdb/gwasdb2/gwasdb2/go_trait/DOID:870
